Disease: foveal hypoplasia 2
Species: Homo sapiens
Database: Rat Genome Database disease ontology annotations
Description: A retinal disease characterized by foveal hypoplasia with decreased visual acuity and nystagmus that has material basis in homozygous or compound heterozygous mutation in the SLC38A8 gene on chromosome 16q23.3. Optic nerve decussation defects and anterior segment dysgenesis are also frequently seen.
Identifier: DOID:0070531
Synonyms: FHONDA; FOVEAL HYPOPLASIA 2 AND OPTIC NERVE MISROUTING WITH OR WITHOUT ANTERIOR SEGMENT DYSGENESIS; FOVEAL HYPOPLASIA 2 WITH OR WITHOUT OPTIC NERVE MISROUTING AND/OR ANTERIOR SEGMENT DYSGENESIS; Foveal Hypoplasia and Anterior Segment Dysgenesis; FOVEAL HYPOPLASIA AND OPTIC NERVE MISROUTING WITH OR WITHOUT ANTERIOR SEGMENT DYSGENESIS; FOVEAL HYPOPLASIA - OPTIC NERVE DECUSSATION DEFECT - ANTERIOR SEGMENT DYSGENESIS SYNDROME
Parent terms: is a autosomal recessive disease; is a retinal disease; is a Foveal Hypoplasia; is a Eye Abnormalities
Evidence codes: EXP inferred from experiment; IAGP association of genotype and phenotype; ISS sequence or structural similarity

Genes annotated directly (1):
- SLC38A8 (solute carrier family 38 member 8): EXP from CTD; IAGP from ClinVar; IAGP from OMIM; 4 more
